GO term: negative regulation of calcium ion import into sarcoplasmic reticulum
Species: Gallus gallus
Database: Gene Ontology annotations
Description: Any process that stops, prevents or reduces the frequency, rate or extent of calcium ion import into sarcoplasmic reticulum.
Identifier: GO:1902081
Synonyms: down regulation of calcium ion import into sarcoplasmic reticulum; down-regulation of calcium ion import into sarcoplasmic reticulum; downregulation of calcium ion import into sarcoplasmic reticulum
Parent terms: is a negative regulation of intracellular transport; is a negative regulation of calcium ion transport; is a regulation of calcium ion import into sarcoplasmic reticulum
Regulates: negatively regulates calcium ion import into sarcoplasmic reticulum
Aspect: biological process
Evidence codes: IBA biological aspect of ancestor; IEA electronic annotation

Genes annotated directly (1):
- PLN (phospholamban): involved in, IBA; IEA
